# septin ring organization

Organism: Candida albicans SC5314
Source: Gene Ontology annotations
Aspect: biological process
Evidence codes: IBA biological aspect of ancestor; IMP mutant phenotype

Control of the formation, spatial distribution, and breakdown of the septin ring.

Genes annotated directly (4):
- CDC24 (Rho family guanine nucleotide exchange factor): involved in, IBA
- RGA2 (Rga2p): involved in, IBA
- RGD1 (Rgd1p): involved in, IBA
- RSR1 (Ras family GTPase): acts upstream of or within, IMP PMID:33051364

Further genes annotated to more specific terms (9):
TPD3, GIN4, SPR28, CDC12, PPH21, SEP7, CDC11, ICE2, CDC10

Identifier: GO:0031106
Synonyms: septin ring organisation
Parent terms: is a septin cytoskeleton organization
Child terms with annotated genes: septin ring assembly (5); cellular bud neck septin ring organization (5)
